# fatty acid derivative metabolic process

Organism: Danio rerio
Source: Gene Ontology annotations
Aspect: biological process
Evidence codes: IEA electronic annotation

The chemical reactions and pathways involving fatty acid derivative.

Genes annotated directly (2):
- far1 (fatty acyl-CoA reductase 1): involved in, IEA
- si:dkey-97m3.1 (si:dkey-97m3.1): involved in, IEA

Further genes annotated to more specific terms (9):
acsl3a acsl5 adh8b elovl1b elovl6 elovl7a fitm2 ggt5a hmgcll1

Identifier: GO:1901568
Synonyms: fatty acid derivative metabolism
Parent terms: is a lipid metabolic process
Child terms with annotated genes: fatty-acyl-CoA metabolic process (7); fatty acid derivative catabolic process (1); fatty acid derivative biosynthetic process (6); fatty alcohol metabolic process (1)
